# TMBIM4

Organism: Homo sapiens
Source: miEAA, NPInter precursor

microRNAs (3):
- hsa-mir-421
- hsa-mir-30c-1
- hsa-mir-181c
